Set: 14633610-Table3
Species: Homo sapiens
Database: Enrichr library GeneSigDB
Study: PMID:14633610
Set type: gene signatures transcribed from tables of published papers
Resource: https://pubmed.ncbi.nlm.nih.gov/22110038/

Genes (13):
ABCA6, MEOX1, FDXR, GRB2, ARVCF, RAB40B, RBFOX2, TTYH2, AXIN2, ABCA9, PRKCA, SPAG9, TBX2
